NMDA selective glutamate receptor signaling pathway (GO:0098989)
Mus musculus, miEAA, GO Annotations indirect mature

microRNAs (28):
- mmu-miR-541-5p
- mmu-miR-148a-3p
- mmu-miR-532-5p
- mmu-miR-148b-3p
- mmu-miR-9-5p
- mmu-miR-329-3p
- mmu-miR-216a-5p
- mmu-miR-340-5p
- mmu-miR-760-5p
- mmu-miR-26a-5p
- mmu-miR-804
- mmu-miR-183-5p
- mmu-miR-146b-5p
- mmu-miR-22-5p
- mmu-miR-136-5p
- mmu-miR-1927
- mmu-miR-152-3p
- mmu-miR-339-5p
- mmu-miR-298-5p
- mmu-miR-709
- mmu-miR-362-3p
- mmu-miR-301b-3p
- mmu-miR-146a-5p
- mmu-miR-466i-3p
- mmu-miR-216b-5p
- mmu-miR-758-3p
- mmu-miR-511-5p
- mmu-miR-223-3p
